Organism: Bos taurus
Source: Gene Ontology annotations
Aspect: biological process
Evidence codes: ISS sequence or structural similarity

Genes annotated directly (2):
- DUSP18 (dual specificity phosphatase 18): involved in, ISS
- PTPRF (protein tyrosine phosphatase receptor type F): involved in, ISS

GO term: peptidyl-tyrosine dephosphorylation
The removal of phosphoric residues from peptidyl-O-phospho-tyrosine to form peptidyl-tyrosine.
Identifier: GO:0035335
Parent terms: is a protein dephosphorylation
